Gene list: inhibitory synapse
Species: Homo sapiens
Database: Harmonizome dataset GO Cellular Component Annotations 2025
Description: A synapse in which an action potential in the presynaptic cell reduces the probability of an action potential occurring in the postsynaptic cell. (Gene Ontology, GO_0060077)
Link: http://amigo.geneontology.org/amigo/term/GO:0060077
Set type: cellular component
Association: gene-cellular component associations from curated gene annotations
Measurement: association by literature curation

Genes (8):
DTNB, IGSF21, LHFPL3, NLGN2, NLGN3, NLGN4X, NLGN4Y, SYT12
